Phenotype: resistance to chemicals: decreased (zaragozic acid A derivative)
Species: Saccharomyces cerevisiae S288C
Database: Saccharomyces Genome Database phenotype annotations
Parent terms: is a resistance to chemicals: decreased

Genes whose perturbation gives this phenotype (18):
- YGR122W (uncharacterized protein): null, homozygous diploid, systematic mutation set PMID:24360837
- DFG16 (Dfg16p): null, homozygous diploid, systematic mutation set PMID:24360837
- RIM13 (Rim13p): null, homozygous diploid, systematic mutation set PMID:24360837
- DUG2 (glutamine amidotransferase subunit DUG2): null, heterozygous diploid, systematic mutation set PMID:24360837
- TDA10 (putative ATP-dependent kinase): null, heterozygous diploid, systematic mutation set PMID:24360837
- RIM20 (Rim20p): null, homozygous diploid, systematic mutation set PMID:24360837
- NPP1 (nucleotide diphosphatase/phosphodiesterase NPP1): null, heterozygous diploid, systematic mutation set PMID:24360837
- SAC7 (GTPase-activating protein SAC7): null, homozygous diploid, systematic mutation set PMID:24360837
- RIM21 (Rim21p): null, homozygous diploid, systematic mutation set PMID:24360837
- ERG9 (bifunctional farnesyl-diphosphate farnesyltransferase/squalene synthase): null, heterozygous diploid, systematic mutation set PMID:24360837
- YCR087C-A (uncharacterized protein): null, heterozygous diploid, systematic mutation set PMID:24360837
- RIM8 (Rim8p): null, homozygous diploid, systematic mutation set PMID:24360837
- YCR085W (uncharacterized protein): null, heterozygous diploid, systematic mutation set PMID:24360837
- BMH1 (14-3-3 family protein BMH1): null, heterozygous diploid, systematic mutation set PMID:24360837
- DPB3 (DNA polymerase epsilon noncatalytic subunit): null, heterozygous diploid, systematic mutation set PMID:24360837
- BSD2 (Bsd2p): null, heterozygous diploid, systematic mutation set PMID:24360837; null, homozygous diploid, systematic mutation set PMID:24360837
- OLE1 (stearoyl-CoA 9-desaturase): null, heterozygous diploid, systematic mutation set PMID:24360837
- RRI1 (COP9 signalosome catalytic subunit RRI1): null, heterozygous diploid, systematic mutation set PMID:24360837
